# SIRT4 Signaling in Aging

Organism: Homo sapiens
Source: Enrichr library Elsevier Pathway Collection
Set type: genes taking part in a curated pathway
Resource: http://www.transgene.ru/disease-pathways/

Genes (12):
CPS1 GLS2 GLUD1 INS MLYCD PC PPARGC1A RICTOR SIRT4 SLC25A5 SLC38A1 SLC38A3
